Curated Gene Ontology annotations of one organism
Evidence codes: EXP inferred from experiment; IDA direct assay; IPI physical interaction; ISS sequence or structural similarity

SOS response (biological process, GO:0009432)
- recA (Protein RecA): involved in, EXP PMID:24098496
- lexA (LexA repressor): involved in, EXP PMID:24098496
- dinB (DNA polymerase IV): involved in, EXP PMID:24098496

adhesion of symbiont to host via host extracellular matrix (biological process, GO:0141018)
- lsa63 (Adhesin Lsa63): involved in, IDA PMID:19879894

negative regulation of DNA-templated transcription (biological process, GO:0045892)
- lexA: involved in, EXP PMID:24098496

positive regulation of plasminogen activation (biological process, GO:0010756)
- orfC (Antigen Lp49): involved in, IPI with UniProtKB:P00747 PMID:20582320

symbiont-mediated activation of host plasminogen (biological process, GO:0044542)
- tuf (Elongation factor Tu): involved in, EXP PMID:24312361

symbiont-mediated suppression of host complement activation by activation of host proteases (biological process, GO:0141203)
- tuf: involved in, EXP PMID:24312361

cAMP deaminase activity (molecular function, GO:0090612)
- add (Cyclic adenylate deaminase): enables, IDA PMID:24074367

glycine-tRNA ligase activity (molecular function, GO:0004820)
- glyQS (Glycine--tRNA ligase): enables, ISS

phosphoglycerate mutase activity (molecular function, GO:0004619)
- gpmI (Probable 2,3-bisphosphoglycerate-independent phosphoglycerate mutase): enables, ISS

protein dimerization activity (molecular function, GO:0046983)
- glyQS: enables, ISS

cell outer membrane (cellular component, GO:0009279)
- orfC: located in, IDA PMID:17609931; located in, IDA PMID:20582320

external side of cell outer membrane (cellular component, GO:0031240)
- lsa63: located in, IDA PMID:19879894

plasma membrane (cellular component, GO:0005886)
- feoB (Fe(2+) transporter FeoB): located in, ISS

Organism: Leptospira interrogans serovar Copenhageni str. Fiocruz L1-130
